stress response to metal ion
Arabidopsis thaliana, Gene Ontology annotations

Any process that results in a change in state or activity of a cell or an organism (in terms of movement, secretion, enzyme production, gene expression, etc.) as a result of a disturbance in organismal or cellular homeostasis caused by a metal ion stimulus.

Identifier: GO:0097501
Synonyms: response to metal ion stress
Parent terms: is a response to stress; is a response to metal ion
Child terms with annotated genes: stress response to copper ion (5); stress response to cadmium ion (15); stress response to zinc ion (5); stress response to nickel ion (2)
Aspect: biological process
Evidence codes: IEP expression pattern; IMP mutant phenotype; IPI physical interaction

Genes annotated directly (9):
- AT2G36255 (Defensin-like (DEFL) family protein): involved in, IEP PMID:26306426; IPI with bZIP19 PMID:26306426
- AT3G59930 (defensin-like protein): involved in, IPI with bZIP19 PMID:26306426; IEP PMID:37177878
- MTM1: involved in, IEP PMID:34434202
- AT4G11393 (Defensin-like (DEFL) family protein): involved in, IEP PMID:37177878
- AT2G46320 (Mitochondrial substrate carrier family protein): involved in, IEP PMID:34434202
- AT3G57480 (zinc finger (C2H2 type, AN1-like) family protein): acts upstream of or within, IMP PMID:29194659
- AT5G33355 (Defensin-like (DEFL) family protein): involved in, IEP PMID:37177878
- AT5G22530 (uncharacterized protein): acts upstream of or within, IMP PMID:27861992
- AT1G34047 (Defensin-like (DEFL) family protein): involved in, IPI with bZIP19 PMID:26306426; IEP PMID:37177878

Further genes annotated to more specific terms (22):
- AT1G02260 (Divalent ion symporter)
- AT3G01870 (hypothetical protein (DUF946))
- AT3G10890 (Glycosyl hydrolase superfamily protein)
- CAD1
- CDT1 (cadmium tolerance 1)
- D-CDES (D-cysteine desulfhydrase)
- DES1 (L-cysteine desulfhydrase 1)
- HIPP20 (Heavy metal transport/detoxification superfamily protein)
- HIPP21 (Heavy metal transport/detoxification superfamily protein)
- HIPP22 (Heavy metal transport/detoxification superfamily protein)
- HMA1 (heavy metal atpase 1)
- HMA3 (heavy metal atpase 3)
- HMA5 (heavy metal atpase 5)
- MTPA2 (metal tolerance protein A2)
- MYB10 (myb domain protein 10)
- MYB49 (myb domain protein 49)
- MYB72 (myb domain protein 72)
- PCS2 (phytochelatin synthase 2)
- SAG12 (senescence-associated gene 12)
- WRKY13 (WRKY DNA-binding protein 13)
- ZIP3 (zinc transporter 3 precursor)
- ZIP5 (zinc transporter 5 precursor)
